GOLGA3
Homo sapiens, miEAA, NPInter mature

microRNAs (16):
hsa-miR-32-3p, hsa-miR-1287-5p, hsa-miR-25-3p, hsa-miR-3127-5p, hsa-miR-92b-3p, hsa-miR-367-3p, hsa-miR-1266-5p, hsa-miR-363-3p, hsa-miR-891b, hsa-miR-551b-3p, hsa-miR-337-3p, hsa-miR-4282, hsa-miR-548c-3p, hsa-miR-137-3p, hsa-miR-92a-1-5p, hsa-miR-200a-3p
